Organism: Drosophila melanogaster
Source: FlyEnrichr library GO Biological Process GeneRIF
Set type: genes linked to the term through PubMed papers that mention both

Genes (9):
192347, Erk7, p53, RpL22-like, Ire1, S6k, put, RpL22, Myc

Gene list: ribosome biogenesis (GO:0042254)
